Gene set: 15817677-TableS2b
Species: Homo sapiens
Database: Enrichr library GeneSigDB
Study: PMID:15817677
Set type: gene signatures transcribed from tables of published papers
Resource: https://pubmed.ncbi.nlm.nih.gov/22110038/

Genes (50):
AC012379.1, AC023165.1, ADTRP, AL110118.1, ASMTL, ATP6V1G1, CBX7, CDK14, DCTN3, DDX1, DDX19A, DEFA3, FKBP1B, GLO1, GTF3A, HNRNPU, HSPA4, JARID2, KRT10, LDOC1, LYRM1, MAGED2, MRPL40, NDUFC1, PARP4P2,
PBX3, PFKP, PFN2, PLCL2, PPP1R2, PRPS1, PSMD8, RP4-604K5.1, SLC35D2, SNORA11, SOD1, TGOLN2, TMED10, TMEM147, TMX4, TRAPPC8, TSPYL5, UBE2D2, VPS13B, XBP1, XPO1, YWHAQ, YY1, ZHX2, ZMYND11
